# GOBP_NEGATIVE_REGULATION_OF_SMOOTH_MUSCLE_CELL_APOPTOTIC_PROCESS

Organism: Mus musculus
Source: MSigDB 2026.2.Mm, GO biological process

negative regulation of smooth muscle cell apoptotic process

Members (18):
- Lrp6 (low density lipoprotein receptor-related protein 6)
- Lypd3 (Ly6/Plaur domain containing 3)
- Edn1 (endothelin 1)
- Arrb2 (arrestin, beta 2)
- Agtr1a (angiotensin II receptor, type 1a)
- Apoh (apolipoprotein H)
- Mapk7 (mitogen-activated protein kinase 7)
- Rbpj (recombination signal binding protein for immunoglobulin kappa J region)
- Cftr (CF transmembrane conductance regulator)
- Slc7a5 (solute carrier family 7 (cationic amino acid transporter, y+ system), member 5)
- Gria4 (glutamate receptor, ionotropic, AMPA4 (alpha 4))
- Dnmt1 (DNA methyltransferase 1)
- Stub1 (STIP1 homology and U-Box containing protein 1)
- Map2k5 (mitogen-activated protein kinase kinase 5)
- Gsk3b (glycogen synthase kinase 3 beta)
- Esr1 (estrogen receptor 1 (alpha))
- Dipk2a (divergent protein kinase domain 2A)
- Igf1 (insulin-like growth factor 1)

Exact source: GO:0034392
